Organism: Xenopus laevis
Source: Gene Ontology annotations
Aspect: molecular function
Evidence codes: IEA electronic annotation

Genes annotated directly (1):
- alg2.L (ALG2, alpha-1,3/1,6-mannosyltransferase L homeolog): enables, IEA

GO term: GDP-Man:Man(1)GlcNAc(2)-PP-Dol alpha-1,3-mannosyltransferase activity
Catalysis of the reaction: a beta-D-Man-(1->4)-beta-D-GlcNAc-(1->4)-alpha-D-GlcNAc-diphospho-di-trans,poly-cis-dolichol + GDP-alpha-D-mannose = an alpha-D-Man-(1->3)-beta-D-Man-(1->4)-beta-D-GlcNAc-(1->4)-alpha-D-GlcNAc-diphospho-di-trans,poly-cis-dolichol + GDP + H+.
Identifier: GO:0004378
Synonyms: GDP-D-mannose:D-Man-beta-(1->4)-D-GlcNAc-beta-(1->4)-D-GlcNAc-diphosphodolichol 3-alpha-mannosyltransferase activity
Parent terms: is a alpha-1,3-mannosyltransferase activity; is a GlcNAc(2)-PP-Dol mannosyltransferase activity
